respiratory electron transport chain
Xenopus laevis, Gene Ontology annotations

A process in which a series of electron carriers operate together to transfer electrons from donors such as NADH and FADH2 to any of several different terminal electron acceptors to generate a transmembrane electrochemical gradient.

Identifier: GO:0022904
Synonyms: electron transfer
Parent terms: is a electron transport chain; part of cellular respiration
Child terms with annotated genes: aerobic electron transport chain (40); ATP synthesis coupled electron transport (44)
Aspect: biological process
Evidence codes: IEA electronic annotation

Genes annotated directly (2):
- ndufa5.L (NADH:ubiquinone oxidoreductase subunit A5 L homeolog): acts upstream of or within, IEA
- ndufa5.S (NADH:ubiquinone oxidoreductase subunit A5 S homeolog): acts upstream of or within, IEA

Further genes annotated to more specific terms (44):
cox5a.L cox4i2.L ndufa7.L cox7c.S ndufb9.S ndufa8.L cox7b.S cox7b.L cox5b.2.L ndufa7.S ndufv1.L cox4i1.S uqcrq.S uqcr10.S cox5a.S cox7a2.L cox6c.S cox5b.S ndufa11.L uqcrh.L ndufv2.L ndufa11.S cox7a2l.L cox6c.L ndufb6.L
cox7c.L cox5b.L ndufa10.L ndufb8.L uqcrb.L sdhaf2.S ndufa10.S ndufb8.S uqcrh.S ndufc2.S ndufb9.L cox4i2.S ndufs1.L uqcrb.S ndufs1.S ndufa8.S cox7a2.S ndufb6.S uqcc3.L
